L-phosphoserine phosphatase activity
Canis lupus familiaris, Gene Ontology annotations

Catalysis of the reaction: O-phospho-L-serine + H2O = L-serine + phosphate, on a free amino acid.

Identifier: GO:0036424
Parent terms: is a phosphatase activity
Aspect: molecular function
Evidence codes: IEA electronic annotation

Genes annotated directly (1):
- PSPH (phosphoserine phosphatase): enables, IEA
